microRNA set: GO0006364 rrna processing
Species: Mus musculus
Database: miEAA, miRWalk GO mature

microRNAs (17):
- mmu-miR-425-5p
- mmu-miR-15a-5p
- mmu-miR-7b-5p
- mmu-miR-31-5p
- mmu-miR-541-5p
- mmu-miR-34a-5p
- mmu-miR-199a-5p
- mmu-miR-340-5p
- mmu-miR-449a-5p
- mmu-miR-483-3p
- mmu-miR-124-3p
- mmu-miR-9-5p
- mmu-miR-125b-5p
- mmu-miR-1a-3p
- mmu-miR-195a-5p
- mmu-miR-297a-5p
- mmu-miR-93-5p
